Organism: Homo sapiens
Source: Rat Genome Database Pathway Ontology annotations
Evidence codes: EXP inferred from experiment; ISO sequence orthology; TAS traceable author statement

Genes annotated directly (20):
- GNAS (GNAS complex locus): EXP from SMPDB; TAS PMID:20852827
- MC3R (melanocortin 3 receptor): TAS PMID:20852827; ISO PMID:8415620
- MRAP2 (melanocortin 2 receptor accessory protein 2): TAS PMID:20654690
- POMC (proopiomelanocortin): EXP from SMPDB; TAS PMID:11874690; TAS PMID:15189116
- ASIP (agouti signaling protein): ISO PMID:15189116
- MC4R (melanocortin 4 receptor): TAS PMID:15189116; TAS PMID:20852827
- ATRN (attractin): ISO PMID:20654690
- MGRN1 (mahogunin ring finger 1): ISO PMID:20654690
- SDC1 (syndecan 1): ISO PMID:15189116
- MC5R (melanocortin 5 receptor): TAS PMID:20852827; ISO PMID:9512481
- PCSK1 (proprotein convertase subtilisin/kexin type 1): TAS PMID:11874690; TAS PMID:15189116
- MC2R (melanocortin 2 receptor): EXP from SMPDB; TAS PMID:20852827
- SDC3 (syndecan 3): TAS PMID:15189116
- CPE (carboxypeptidase E): TAS PMID:11874690
- MRAP (melanocortin 2 receptor accessory protein): TAS PMID:20654690
- PCSK2 (proprotein convertase subtilisin/kexin type 2): TAS PMID:11874690
- AGRP (agouti related neuropeptide): TAS PMID:15189116
- MC1R (melanocortin 1 receptor): TAS PMID:20852827
- ATRNL1 (attractin like 1): ISO PMID:20654690
- PAM (peptidylglycine alpha-amidating monooxygenase): TAS PMID:11874690

Genes annotated directly: EXP from SMPDB (4):
- GNB1 (G protein subunit beta 1)
- PRKACB (protein kinase cAMP-activated catalytic subunit beta)
- ADCY2 (adenylate cyclase 2)
- GNG12 (G protein subunit gamma 12)

Pathway: melanocortin system pathway
The melanocortin dependent system is involved in a diverse number of pathways such as pigmentation, steroidogenesis, sexual function, energy homeostasis. Its implication in energy homeostasis is of particular interest as alterations of this system have been associated with obesity.
Identifier: PW:0000365
Parent terms: is a peptide and protein hormone signaling pathway; part of energy homeostasis pathway
Child terms with annotated genes: altered melanocortin system pathway (5)
